Organism: Danio rerio
Source: Gene Ontology annotations
Aspect: cellular component
Evidence codes: IBA biological aspect of ancestor

Genes annotated directly (1):
- e2f1 (E2F transcription factor 1): part of, IBA

GO term: Rb-E2F complex
A multiprotein complex containing a heterodimeric E2F transcription factor and a Retinoblastoma (Rb) family member. This complex is capable of repressing transcription of E2F-regulated genes in order to regulate cell cycle progression.
Identifier: GO:0035189
Synonyms: retinoblastoma-E2F complex
Parent terms: is a RNA polymerase II transcription regulator complex
